Gene list: MP_INCREASED_MYELIN_SHEATH_THICKNESS
Species: Mus musculus
Database: MSigDB 2026.2.Mm, Mammalian Phenotype Ontology
Description: increase in the depth of the insulating envelope that surrounds nerve fibers or axons
Exact source: MP:0011730

Members (7):
Cfap276, Dnm2, Kel, Mme, Prkd1, Pycr2, Xk
